# THAP1 (THAP domain containing 1)

Organism: Homo sapiens
Source: TransmiR v3, ChIP-seq

Level 1: binding at a predicted promoter (31):
- hsa-mir-4762
- hsa-mir-146b
- hsa-mir-4754
- hsa-mir-4638
- hsa-mir-4706
- hsa-mir-3202-1
- hsa-mir-4795
- hsa-mir-564
- hsa-mir-3180-3
- hsa-mir-6804
- hsa-mir-4737
- hsa-mir-2467
- hsa-mir-6802
- hsa-mir-4734
- hsa-mir-12136
- hsa-mir-4508
- hsa-mir-5087
- hsa-mir-6803
- hsa-mir-6831
- hsa-mir-1225
- hsa-mir-1234
- hsa-mir-10394
- hsa-mir-4440
- hsa-mir-12119
- hsa-mir-3180-5
- hsa-mir-6799
- hsa-mir-4726
- hsa-mir-6800
- hsa-mir-5706
- hsa-mir-4441
- hsa-mir-3180-1

Level 2: binding at a promoter supported by high-throughput data (46):
- hsa-let-7i
- hsa-mir-1236
- hsa-mir-1255b-2
- hsa-mir-1289-1
- hsa-mir-210
- hsa-mir-2110
- hsa-mir-2909
- hsa-mir-320a
- hsa-mir-3942
- hsa-mir-4258
- hsa-mir-4434
- hsa-mir-4485
- hsa-mir-4657
- hsa-mir-4658
- hsa-mir-4721
- hsa-mir-4723
- hsa-mir-4727
- hsa-mir-4730
- hsa-mir-4745
- hsa-mir-4750
- hsa-mir-4781
- hsa-mir-4793
- hsa-mir-5187
- hsa-mir-548e
- hsa-mir-5697
- hsa-mir-580
- hsa-mir-586
- hsa-mir-6070
- hsa-mir-6511a-1
- hsa-mir-6511b-1
- hsa-mir-6752
- hsa-mir-6763
- hsa-mir-6766
- hsa-mir-6770-1
- hsa-mir-6770-3
- hsa-mir-6780b
- hsa-mir-6785
- hsa-mir-6797
- hsa-mir-6816
- hsa-mir-6834
- hsa-mir-6844
- hsa-mir-6849
- hsa-mir-6854
- hsa-mir-6873
- hsa-mir-761
- hsa-mir-939
